Organism: Gallus gallus
Source: Gene Ontology annotations
Aspect: biological process
Evidence codes: IEA electronic annotation

Genes annotated directly (1):
- MAPK13 (mitogen-activated protein kinase 13): involved in, IEA

GO term: cellular response to sorbitol
Any process that results in a change in state or activity of a cell (in terms of movement, secretion, enzyme production, gene expression, etc.) as a result of a sorbitol stimulus.
Identifier: GO:0072709
Synonyms: cellular response to glucitol
Parent terms: is a cellular response to carbohydrate stimulus; is a response to sorbitol
